cardiolipin metabolic process
Bos taurus, Gene Ontology annotations

The chemical reactions and pathways involving cardiolipin, 1,3-bis(3-phosphatidyl)glycerol.

Identifier: GO:0032048
Synonyms: cardiolipin metabolism
Parent terms: is a phosphatidylglycerol metabolic process
Child terms with annotated genes: cardiolipin biosynthetic process (2); cardiolipin acyl-chain remodeling (2)
Aspect: biological process
Evidence codes: IEA electronic annotation

Genes annotated directly (1):
- PNPLA8 (patatin like phospholipase domain containing 8): involved in, IEA

Further genes annotated to more specific terms (4):
HADHA, PGS1, PLA2G6, TAMM41
